# transforming growth factor beta receptor activity

Organism: Homo sapiens
Source: Harmonizome dataset GO Molecular Function Annotations 2023
Set type: molecular function
Association: gene-molecular function associations from curated gene annotations
Measurement: association by literature curation

Combining with a transforming growth factor beta (TGFbeta) and transmitting the signal from one side of the membrane to the other to initiate a change in cell activity by catalysis of the reaction: ATP protein serine = ADP + protein serine phosphate, and ATP + protein threonine = ADP + protein threonine phosphate. (Gene Ontology, GO_0005024)

Genes (11):
- ACVRL1 (activin A receptor like type 1)
- LTBP1 (latent transforming growth factor beta binding protein 1)
- TGFBR1 (transforming growth factor beta receptor 1)
- BMPR1B (bone morphogenetic protein receptor type 1B)
- ACVR1 (activin A receptor type 1)
- LTBP4 (latent transforming growth factor beta binding protein 4)
- TGFBR3 (transforming growth factor beta receptor 3)
- TGFBR2 (transforming growth factor beta receptor 2)
- AMHR2 (anti-Mullerian hormone receptor type 2)
- BMPR2 (bone morphogenetic protein receptor type 2)
- BMPR1A (bone morphogenetic protein receptor type 1A)

Link: http://amigo.geneontology.org/amigo/term/GO:0005024
